Organism: Homo sapiens
Source: Harmonizome dataset DISEASES Text-mining Gene-Disease Association Evidence Scores
Set type: disease
Association: gene-disease associations from automated text-mining of biomedical literature
Measurement: association by text-mining

Genes (51):
- CAMP (cathelicidin antimicrobial peptide)
- THAP1 (THAP domain containing 1)
- OMD (osteomodulin)
- MECR (mitochondrial trans-2-enoyl-CoA reductase)
- TOR1A (torsin family 1 member A)
- GCH1 (GTP cyclohydrolase 1)
- TSR2 (TSR2 ribosome maturation factor)
- MYOM1 (myomesin 1)
- DRD5 (dopamine receptor D5)
- ZFYVE1 (zinc finger FYVE-type containing 1)
- LEO1 (LEO1 component of Paf1/RNA polymerase II complex)
- CDIP1 (cell death inducing p53 target 1)
- GNAL (G protein subunit alpha L)
- BCO1 (beta-carotene oxygenase 1)
- SON (SON DNA and RNA binding protein)
- TSR1 (TSR1 ribosome maturation factor)
- NDUFV2 (NADH:ubiquinone oxidoreductase core subunit V2)
- RFXANK (regulatory factor X associated ankyrin containing protein)
- AFG3L2 (AFG3 like matrix AAA peptidase subunit 2)
- AADAT (aminoadipate aminotransferase)
- KYAT1 (kynurenine aminotransferase 1)
- DYNLRB1 (dynein light chain roadblock-type 1)
- TAF1 (TATA-box binding protein associated factor 1)
- MNT (MAX network transcriptional repressor)
- CADM1 (cell adhesion molecule 1)
- ZNF77 (zinc finger protein 77)
- MRPL49 (mitochondrial ribosomal protein L49)
- BBS1 (Bardet-Biedl syndrome 1)
- PANK2 (pantothenate kinase 2)
- CP (ceruloplasmin)
- CLCN1 (chloride voltage-gated channel 1)
- DAND5 (DAN domain BMP antagonist family member 5)
- TOX (thymocyte selection associated high mobility group box)
- RDH11 (retinol dehydrogenase 11)
- PER1 (period circadian regulator 1)
- SRCIN1 (SRC kinase signaling inhibitor 1)
- ANO1 (anoctamin 1)
- LAMB2 (laminin subunit beta 2)
- PER3 (period circadian regulator 3)
- NDUFS4 (NADH:ubiquinone oxidoreductase subunit S4)
- LIG3 (DNA ligase 3)
- TIMM8A (translocase of inner mitochondrial membrane 8A)
- CRH (corticotropin releasing hormone)
- HTR1A (5-hydroxytryptamine receptor 1A)
- ELP1 (elongator acetyltransferase complex subunit 1)
- BDNF (brain derived neurotrophic factor)
- CALB1 (calbindin 1)
- NOTCH1 (notch receptor 1)
- PER2 (period circadian regulator 2)
- ACHE (acetylcholinesterase (Yt blood group))
- CYP1B1 (cytochrome P450 family 1 subfamily B member 1)

Gene list: blepharospasm
A focal dystonia that is characterized by the involuntary, forcible contraction of the muscles controlling eye blinks. (Human Disease Ontology, DOID_529)
